Gene set: sulfate transport (GO:0008272)
Species: Caenorhabditis elegans
Database: WormEnrichr library GO Biological Process AutoRIF
Set type: genes linked to the term through PubMed papers that mention both

Genes (15):
- cutc-1 (Copper homeostasis protein cutC homolog)
- gpn-1 (GlyPicaN)
- K07C5.2 (NADP-dependent oxidoreductase domain-containing protein)
- lon-2 (LONg)
- pst-2 (Adenosine 3'-phospho 5'-phosphosulfate transporter 2)
- rol-6 (Cuticle collagen rol-6)
- smf-1 (NRAMP-like transporter smf-1)
- smf-2 (NRAMP-like transporter smf-2)
- sqv-1 (UDP-glucuronate decarboxylase)
- sqv-3 (Xylosylprotein 4-beta-galactosyltransferase)
- sqv-5 (Chondroitin sulfate synthase sqv-5;Hexosyltransferase)
- sqv-7 (UDP-sugar transporter sqv-7)
- tpst-1 (Protein-tyrosine sulfotransferase A)
- tpst-2 (Putative protein-tyrosine sulfotransferase)
- unc-52 (Basement membrane proteoglycan;Basement membrane-specific heparan sulfate proteoglycan core protein;Ig-like domain-containing protein)
